ATP-dependent 3'-5' RNA helicase activity (GO:0034459)
Saccharomyces cerevisiae, YeastEnrichr library GO Molecular Function 2018

Set type: genes annotated to a Gene Ontology molecular function

Genes (10):
- PRP16 (DEAH-box RNA helicase PRP16)
- PRP43 (DEAH-box ATP-dependent RNA helicase PRP43)
- PAP2 (non-canonical poly(A) polymerase PAP2)
- ECM16 (ATP-dependent RNA helicase ECM16)
- PRP2 (DEAH-box RNA-dependent ATPase PRP2)
- DHR2 (RNA helicase)
- AIR2 (TRAMP complex RNA-binding subunit)
- YLR419W (RNA helicase)
- MTR4 (ATP-dependent RNA helicase MTR4)
- PRP22 (DEAH-box ATP-dependent RNA helicase PRP22)
